Gene set: oxysterol
Species: Homo sapiens
Database: Harmonizome dataset GeneRIF Biological Term Annotations
Set type: biological term
Association: gene-biological term associations from literature-supported statements describing functions of genes
Measurement: association by literature curation

Genes (20):
TNF, NR1H2, CYP27A1, OSBPL1A, OSBPL3, DHCR7, SREBF2, ABCA1, CYP7B1, RORC, ESR2, HMOX1, ABCG1, CERT1, GPR183, PRKACA, NR1H3, SREBF1, HMGCR, RORA
